Relations of Homo sapiens ARHGEF19 in MSigDB transcription factor motif sets, through Pathway Commons

ARHGEF19 has its expression controlled by E2F1; LEF1; MAZ; NR3C1; SMAD1; SMAD3; SMAD4; SOX9; SP1.